Organism: Mus musculus
Source: miEAA, MirGeneDB node locus precursor

microRNAs (42):
- mmu-mir-101a
- mmu-mir-101b
- mmu-mir-122
- mmu-mir-126a
- mmu-mir-132
- mmu-mir-138-1
- mmu-mir-138-2
- mmu-mir-141
- mmu-mir-143
- mmu-mir-144
- mmu-mir-145a
- mmu-mir-147
- mmu-mir-155
- mmu-mir-192
- mmu-mir-193a
- mmu-mir-193b
- mmu-mir-194-1
- mmu-mir-194-2
- mmu-mir-200a
- mmu-mir-200b
- mmu-mir-200c
- mmu-mir-202
- mmu-mir-203
- mmu-mir-208a
- mmu-mir-208b
- mmu-mir-212
- mmu-mir-215
- mmu-mir-216a
- mmu-mir-216b
- mmu-mir-21a
- mmu-mir-22
- mmu-mir-223
- mmu-mir-338
- mmu-mir-365-1
- mmu-mir-365-2
- mmu-mir-429
- mmu-mir-451a
- mmu-mir-455
- mmu-mir-499
- mmu-mir-551b
- mmu-mir-802
- mmu-mir-875

microRNA set: Vertebrata
